Organism: Mus musculus
Source: Mouse Genome Informatics, Mammalian Phenotype annotations of single-gene genotypes

Genes whose perturbation gives this phenotype (2):
- Lhcgr (luteinizing hormone/choriogonadotropin receptor): Lhcgr<tm1Hht>/Lhcgr<tm1Hht> PMID:15514086
- Kl (klotho): Kl<kl>/Kl<kl> PMID:9363890

Phenotype: external male genitalia atrophy
acquired diminution of the size of the external masculine genital organs, associated with wasting as from death and reabsorption of cells, diminished cellular proliferation, decreased cellular volume, pressure, ischemia, malnutrition, reduced function or malfunction, or hormonal changes
Identifier: MP:0009201
Synonyms: atrophic external male genitals; external male genital atrophy; external male organa genitalia atrophy; external masculine genital organ atrophy; organa genitalia masculina externa atrophy
Parent terms: is a small external male genitalia
